# ischemiareperfusion

Organism: Homo sapiens
Source: Harmonizome dataset GeneRIF Biological Term Annotations
Set type: biological term
Association: gene-biological term associations from literature-supported statements describing functions of genes
Measurement: association by literature curation

Genes (93):
ADAMTS13, ADORA2B, AIFM1, ALB, AOC3, APOM, ATF3, BCL2, BMP7, C3, CAMK2B, CAV1, CCL2, CD34, CD40, CD40LG, CKM, CLU, CRP, CXCR2, CXCR4, CYBB, DPP4, DUSP6, EGR1,
EPO, F11R, FABP2, FGF2, FGF7, GLO1, GPX1, GRK2, GSK3B, HBEGF, HGF, HMGB1, HMOX1, HSPA12B, HSPA4, HSPB2, ICAM1, IL10, IL11, IL1RN, IL22, IL37, IL7, IQGAP1, ITGB2,
ITLN1, LCN2, MAPK1, MAPK3, MAS1, MMP14, MMP2, MMP9, MPO, MTRNR2L1, MYBPC3, MYH10, NDUFB2, NFE2L2, NGB, NLRP3, NOL3, NOS1, NOS2, NOS3, NOX4, NPPB, NTN1, NTNG1, PARP1,
POR, PPARG, PRKAA2, PRKG1, SAT1, SELL, SELP, SERPINE1, SLC9A1, SOD1, SPP1, TAC1, THPO, TLR4, TNF, TTN, TXN, UCP2
